GOBP_NUCLEOBASE_CONTAINING_COMPOUND_TRANSPORT
Homo sapiens, MSigDB 2026.2.Hs, GO biological process

nucleobase-containing compound transport

Exact source: GO:0015931

Members (195):
SLC25A6, DDX19B, SLBP, NEAT1, TST, THOC6, NCBP3, SLC25A33, PEG10, POLDIP3, XPO1, SLC25A32, NXT1, SLC46A2, PNPT1, NXF3, SHOC2, SMG7, SLC35D4, CASC3, NUP98, SLC29A2, QKI, UPF1, SSB,
ZC3H11C, MCM3AP, SLC25A51, FXR2, NUP155, SLC29A4, LRRC8E, XPOT, SETD2, SIDT2, ZC3H11D, RAN, ZFP36L1, NUP214, CALHM3, IWS1, NRDE2, MAGOHB, GLE1, YTHDC1, SEM1, SLC35C1, ADORA1, SLC25A31, ALYREF,
SLC35A4, NXT2, NSUN2, EPG5, MAGOH, ABCD1, ABCC11, ZC3H11B, KHDRBS1, LRRC8B, POM121C, MRPL18, CALHM2, NCBP1, DHX9, CALHM1, NUP133, ZC3H11A, SLC29A3, TGFBR2, ABCC6, EIF4A3, ATXN2, SLC28A1, SNUPN,
SLC35A5, SLC35G3, YBX1, SIDT1, TOMM20, SMG1, SLC25A17, KIF5C, PANX1, CR1, SLC25A53, NUP188, PHAX, FYTTD1, LRRC8C, SLC25A47, ABCC4, SLC17A9, SLC35E3, SLC29A1, AKAP8L, HNRNPA1, NCBP2L, SLC25A19, RBM15B,
CD47, TPR, SLC35B1, SMG6, DDX19A, EIF4E, SLC25A36, SLC25A26, NUP85, SLC35B4, RBM8A, NPAP1, WNK1, SLC28A2, ADCY10, SLC35A2, POM121B, SLC35D3, SLC25A52, XPO5, SLC25A16, DDX39B, RAE1, ANKH, SLC25A43,
HHEX, SLC35D1, SLC35A1, SLC33A1, NXF2B, RBFOX1, DDX25, CALHM6, LUZP4, SLC25A23, NUP88, ABCC5, TOMM20L, ARC, SLC28A3, DDX39A, THOC5, SLC35D2, THOC3, NUP93, THOC1, SLC25A24, PABPN1, NUP107, ABCC1,
FXR1, THOC7, ALKBH5, THOC2, SLC25A5, CETN3, SARNP, LRRC8A, SLC25A25, KPNB1, NUP160, NXF2, NXF1, SLC35B2, RTRAF, CETN2, RFTN1, NUP153, SLC25A41, CHTOP, NCBP2, POM121L2, SLC35B3, UPF2, SLC25A42,
HNRNPA2B1, SLC19A1, RBM33, ENY2, SLC25A4, SLC35H1, POM121, NXF5, CKAP5, NUP62, PCID2, ZFP36, AGFG1, SLC35A3, ERH, CPSF6, FMR1, SMG5, RSC1A1, SRSF3
